# von Willebrand Disease

Organism: Homo sapiens
Source: Enrichr library DisGeNET
Set type: genes associated with a disease
Resource: https://www.disgenet.org

Genes (27):
ABO ADAMTS13 ALKBH1 ANO2 AVP C20orf181 CD40 CLEC4M COX8A F11 F7 F8 F9 GP1BA GP6 IFNA2 IL11 ITGA2 ITGA2B ITIH1 LRPAP1 NT5E P2RY12 POMC SERPINE1
STXBP5 VWF
